response to temperature stimulus (GO:0009266)
Mus musculus, miEAA, GO Annotations indirect mature

microRNAs (20):
mmu-miR-149-5p mmu-miR-1843a-3p mmu-miR-1b-5p mmu-miR-297b-3p mmu-miR-329-3p mmu-miR-342-3p mmu-miR-362-3p mmu-miR-377-3p mmu-miR-466a-3p mmu-miR-466b-3p mmu-miR-466c-3p mmu-miR-466d-3p mmu-miR-466e-3p mmu-miR-466f-3p mmu-miR-466i-3p mmu-miR-466m-3p mmu-miR-466o-3p mmu-miR-466p-3p mmu-miR-467g mmu-miR-710
